Transcription factor: Rybp (RING1 and YY1 binding protein)
Organism: Mus musculus
Source: TFLink, small- and large-scale evidence (part 2 of 2)

Targets, continued:
Megf9, Mei1, Meig1, Meiob, Meioc, Meiosin, Meis1, Meis2, Memo1, Meox1, Mepce, Mertk, Mesd, Met, Metap1d, Metap2, Metrn, Mettl1, Mettl13, Mettl16, Mettl18, Mettl21a, Mettl22, Mettl24, Mettl25,
Mettl26, Mettl27, Mex3a, Mex3c, Mfap3l, Mff, Mfhas1, Mfn2, Mfsd1, Mfsd11, Mfsd2a, Mga, Mgat3, Mgat4b, Mgll, Mgme1, Mgst3, Mia2, Mia3, Mical2, Micall1, Micall2, Micu2, Mid1ip1, Midn,
Mier1, Mier3, Miga2, Minar1, Mindy1, Mindy3, Mink1, Mios, Mipol1, Mis18a, Mis18bp1, Misp, Misp3, Mitf, Mixl1, Mkln1, Mkrn1, Mkrn3, Mks1, Mkx, Mlec, Mlf1, Mlh1, Mlkl, Mllt1,
Mllt10, Mllt11, Mllt3, Mllt6, Mlxip, Mmaa, Mmadhc, Mme, Mmgt2, Mmp14, Mmp15, Mmp16, Mmp17, Mmp23, Mmp24, Mmp25, Mmp28, Mms22l, Mn1, Mnd1, Mns1, Mnt, Mnx1, Mob1b, Mob2,
Mob3c, Mocs2, Mogs, Morc2a, Morc3, Morn2, Morn5, Mov10l1, Moxd1, Mpc1, Mpc2, Mpdz, Mplkip, Mpnd, Mpp1, Mpp2, Mpp3, Mpped2, Mpst, Mpv17l, Mpzl1, Mrc2, Mrgbp, Mri1, Mrm1,
Mrm2, Mrm3, Mro, Mroh1, Mroh5, Mroh8, Mrpl1, Mrpl11, Mrpl14, Mrpl15, Mrpl21, Mrpl28, Mrpl39, Mrpl40, Mrpl44, Mrpl48, Mrpl54, Mrpl57, Mrpl9, Mrps15, Mrps18c, Mrps9, Mrs2, Mrtfb, Mrto4,
Msantd3, Msc, Msh3, Msh4, Msh5, Msi1, Msi2, Msl2, Msrb2, Msrb3, Msx1, Mt2, Mta1, Mta2, Mta3, Mtarc1, Mtarc2, Mtch1, Mtcl1, Mtcl2, Mtf2, Mtfmt, Mtfr1, Mtfr1l, Mtg1,
Mthfd2l, Mthfsd, Mtif3, Mtmr1, Mtmr10, Mtmr2, Mtmr4, Mtmr7, Mtnd2, Mtnd5, Mtpn, Mtrf1l, Mtss1, Mtss2, Mtus1, Mtx1, Mus81, Mvb12b, Mvd, Mxd3, Mxd4, Mxi1, Mxra8, Myb, Mybbp1a,
Mybl2, Myc, Mycbp, Mycbp2, Mycn, Myd88, Mydgf, Myef2, Myh10, Myl4, Mylip, Mylpf, Myo10, Myo18a, Myo19, Myo1b, Myo1c, Myo5a, Myo5b, Myo6, Myorg, Myrf, Mzf1, N4bp2, N4bp2l1,
N4bp3, Naa15, Naa30, Naa35, Naa40, Nab2, Nabp1, Nadk, Nadk2, Nadsyn1, Nagk, Nagpa, Nags, Nalf1, Nalf2, Nampt, Nanp, Nap1l1, Napa, Napb, Napepld, Nars2, Nat10, Nat8l, Nav1,
Nav2, Naxe, Nbea, Nbeal1, Nbeal2, Nbl1, Ncam1, Ncam2, Ncapg2, Nckipsd, Ncln, Ncoa2, Ncoa4, Ncoa5, Ncoa6, Ncor2, Ndc80, Ndfip2, Ndrg1, Ndrg3, Ndrg4, Ndufa13, Ndufa9, Ndufab1, Ndufaf4,
Ndufs1, Ndufs8, Nebl, Necab2, Nectin1, Nectin3, Nedd1, Nedd4, Nedd8, Nefl, Nefm, Negr1, Nek2, Nek4, Nek5, Nek6, Nek9, Nelfb, Nell2, Nemp1, Nes, Neu2, Neurl1a, Neurl1b, Neurl4,
Neurog1, Nexn, Nf2, Nfasc, Nfat5, Nfatc2, Nfe2l2, Nfia, Nfib, Nfic, Nfil3, Nfix, Nfkb2, Nfkbid, Nfkbiz, Nfrkb, Nfs1, Nfxl1, Ngly1, Nhlrc1, Nhlrc3, Nhs, Nhsl2, Niban1, Niban3,
Nicol1, Nifk, Nin, Nipal2, Nipal3, Nipbl, Nipsnap1, Nit2, Nkain1, Nkap, Nkapl, Nkd1, Nkd2, Nkiras1, Nktr, Nkx1-1, Nkx1-2, Nkx2-1, Nkx2-2, Nkx2-5, Nkx2-6, Nkx2-9, Nkx6-2, Nlk, Nmd3,
Nme4, Nmnat1, Nmnat2, Nmral1, Nmrk1, Nnt, Nob1, Noc2l, Noct, Nod1, Nog, Nol4, Nol4l, Nol9, Nolc1, Nop14, Nop2, Nop56, Nop58, Nos1ap, Notum, Nova1, Nox4, Npas1, Npas2,
Npat, Npdc1, Npepl1, Npffr1, Nphp1, Nphp3, Nphp4, Nphs1, Nphs2, Npl, Npnt, Nppc, Npr1, Npr2, Npr3, Nprl3, Nptn, Nptx1, Nptx2, Npy, Nr0b2, Nr1d1, Nr1h2, Nr1h3, Nr1h5,
Nr2c1, Nr2c2, Nr2e1, Nr2f1, Nr2f2, Nr2f6, Nr3c2, Nr4a2, Nr4a3, Nr5a1, Nr5a2, Nr6a1, Nradd, Nrbf2, Nrbp2, Nrg2, Nrg4, Nrgn, Nrip1, Nrip3, Nrm, Nrn1, Nrp1, Nrp2, Nrsn1,
Nrxn2, Nsd2, Nsfl1c, Nsg1, Nsmaf, Nsrp1, Nsun2, Nsun3, Nsun4, Nsun7, Nt5c, Nt5c2, Nt5c3, Nt5c3b, Nt5dc1, Nt5el, Ntf5, Ntm, Ntmt1, Ntn3, Ntng1, Ntng2, Ntpcr, Ntrk2, Ntrk3,
Nuak1, Nuak2, Nubp1, Nudt1, Nudt14, Nudt16, Nudt17, Nudt18, Nudt19, Nudt3, Nudt5, Nudt6, Nudt8, Nudt9, Nufip1, Numbl, Nup155, Nup205, Nup210, Nup214, Nup37, Nup62cl, Nup93, Nusap1, Nxpe3,
Nxph1, Nxph3, Nxph4, Nxt2, Nyap1, Nynrin, Oaf, Oas1b, Oasl1, Oat, Obi1, Obsl1, Ocln, Odad1, Odad4, Odc1, Odr4, Ogdh, Ogn, Ogt, Olfml2a, Olig3, Onecut3, Opa1, Opa3,
Opcml, Ophn1, Oprd1, Optn, Or10am5, Or2y1, Orai1, Orc1, Ormdl1, Osbpl10, Osbpl1a, Osbpl5, Osbpl6, Osbpl9, Oser1, Osgep, Osr2, Ost4, Ostf1, Ostm1, Otop1, Otp, Otub2, Otud4, Otud5,
Otud6b, Otud7a, Otulin, Otulinl, Otx1, Ovol1, Ovol2, Oxld1, Oxr1, Oxsm, Oxtr, P2rx5, P2ry2, P3h1, P3h2, P4ha2, P4ha3, Pabpc1, Pabpc4, Pacsin3, Padi6, Pag1, Pagr1b, Paics, Paip1,
Paip2b, Pak6, Pakap, Palld, Palm, Palm3, Pals2, Pam, Pan3, Pank1, Pank2, Panx1, Papola, Paqr3, Paqr4, Pard3b, Park7, Parp11, Parp12, Parp3, Parp8, Parp9, Parpbp, Parva, Parvb,
Pask, Pate2, Patj, Patl2, Patz1, Pawr, Pax1, Pax2, Pax5, Pax6, Pax7, Pax9, Paxx, Pbk, Pbx2, Pbx3, Pbx4, Pcbd2, Pcbp1, Pcbp3, Pcdh1, Pcdh10, Pcdh19, Pcdh7, Pcdh8,
Pcdh9, Pcdha1, Pcdhga11, Pcdhga8, Pcdhgc3, Pcdhgc5, Pced1b, Pcgf1, Pcgf2, Pcid2, Pclo, Pcmt1, Pcmtd2, Pcna, Pcnp, Pcnx2, Pcsk4, Pcsk6, Pcx, Pcyt1a, Pdcd11, Pdcd2, Pdcd2l, Pde10a, Pde4a,
Pde4c, Pde4d, Pde4dip, Pde5a, Pde7a, Pde7b, Pde8a, Pde8b, Pdf, Pdgfa, Pdgfra, Pdia3, Pdk1, Pdk2, Pdlim4, Pdp1, Pdpk1, Pdpr, Pdrg1, Pds5a, Pdxk, Pdxp, Pdzd2, Pdzd8, Pdzd9,
Pdzrn3, Peak1, Pear1, Peds1, Peli1, Pelp1, Pemt, Penk, Per1, Per2, Perp, Pes1, Pex10, Pex11b, Pex3, Pex5, Pfdn4, Pfkfb2, Pfkfb3, Pfn1, Pfn2, Pfn4, Pgam1, Pgap2, Pgap4,
Pgbd1, Pgd, Pgk1, Pgls, Pglyrp1, Pgm5, Pgpep1, Pgrmc2, Phactr2, Phactr3, Phb2, Phc2, Phf12, Phf13, Phf2, Phf21b, Phf24, Phf6, Phf7, Phip, Phlda3, Phldb2, Phospho1, Phox2a, Phox2b,
Phpt1, Phrf1, Phtf1, Phtf2, Phyhipl, Pi4ka, Pianp, Pias2, Pibf1, Picalm, Pierce2, Piezo1, Piezo2, Pif1, Pigb, Pigg, Pigh, Pigl, Pigp, Pigs, Pigv, Pigw, Pigz, Pik3ap1, Pik3c2a,
Pik3cb, Pik3cd, Pik3ip1, Pik3r1, Pim3, Pimreg, Pink1, Pip4k2a, Pip4p1, Pitpna, Pitpnm1, Pitpnm3, Pitrm1, Pitx1, Pitx2, Pitx3, Piwil1, Piwil2, Pja1, Pja2, Pkd1, Pkd2, Pkd2l2, Pkdcc, Pkdrej,
Pkia, Pkn1, Pkn2, Pknox1, Pknox2, Pkp1, Pkp3, Pkp4, Pla2g12a, Pla2r1, Plaa, Plaat5, Plcb1, Plcb2, Plcb4, Plcd3, Plce1, Plcg1, Plch2, Plcl1, Plcl2, Plcxd2, Pld1, Pld5, Pld6,
Plec, Plek2, Plekha2, Plekha3, Plekha7, Plekhb1, Plekhb2, Plekhd1, Plekhf2, Plekhg2, Plekhg3, Plekhg4, Plekhg5, Plekhh2, Plekhh3, Plekhj1, Plekhm2, Plekho1, Plk2, Plk5, Pllp, Plod2, Plp2, Plpp1, Plpp4,
Plpp5, Plppr1, Plppr2, Plppr3, Pltp, Plxdc1, Plxdc2, Plxna1, Plxna4, Plxnb1, Plxnd1, Pm20d2, Pmp22, Pmpcb, Pms1, Pms2, Pmvk, Pnck, Pnkd, Pnldc1, Pnma2, Pnpla2, Pnpo, Podn, Podxl,
Podxl2, Pogk, Poglut1, Pola1, Pold1, Pold2, Pold3, Poldip2, Pole, Pole2, Pole4, Poli, Polk, Polm, Polq, Polr1d, Polr2h, Polr2l, Polr3a, Polr3b, Polr3d, Polr3g, Polr3h, Pom121, Pomgnt1,
Pomt1, Pon2, Pop1, Pop5, Pop7, Popdc1, Popdc3, Pou2f1, Pou2f2, Pou3f3, Pou4f1, Pou4f2, Pou4f3, Pou5f1, Pou6f1, Ppa1, Ppa2, Ppan, Ppara, Ppargc1b, Ppat, Ppfia1, Ppfia3, Ppfibp1, Ppfibp2,
Pphln1, Ppia, Ppid, Ppih, Ppl, Ppm1a, Ppm1d, Ppm1e, Ppm1h, Ppm1l, Ppme1, Ppp1cc, Ppp1r12a, Ppp1r12b, Ppp1r12c, Ppp1r14b, Ppp1r15a, Ppp1r1b, Ppp1r26, Ppp1r37, Ppp1r3b, Ppp1r3c, Ppp1r3e, Ppp1r3f, Ppp1r7,
Ppp1r8, Ppp1r9a, Ppp1r9b, Ppp2cb, Ppp2r5a, Ppp2r5e, Ppp4r1, Ppp5c, Pprc1, Ppt2, Ppwd1, Prag1, Pramel1, Prcd, Prdm1, Prdm11, Prdm12, Prdm13, Prdm15, Prdm16, Prdm2, Prdm4, Prdm5, Prdm6, Prdm8,
Prdm9, Prdx5, Prdx6, Prelid1, Prelid3a, Prep, Prex1, Prex2, Prickle1, Prickle2, Prickle4, Prim2, Prima1, Prkaca, Prkacb, Prkag2, Prkar1b, Prkar2a, Prkar2b, Prkcb, Prkcd, Prkce, Prkcz, Prkdc, Prkg1,
Prkg2, Prmt2, Prmt3, Prmt7, Prmt9, Prob1, Prodh, Prok2, Prom1, Prom2, Proser1, Proser2, Prox1, Prpf19, Prpf3, Prpf38a, Prpf38b, Prpf39, Prpf40a, Prpf8, Prps1l3, Prpsap1, Prpsap2, Prr12, Prr14l,
Prr16, Prr18, Prr19, Prr23a1, Prr23a2, Prr23a4, Prr3, Prr7, Prrg3, Prrg4, Prrt1, Prrt1b, Prrt3, Prrx2, Prss16, Prss23, Prss32, Prss36, Prss43, Prss50, Prss54, Prtn3, Psat1, Psd, Psd3,
Psd4, Psip1, Psma7, Psmb3, Psmc1, Psmc2, Psmc3ip, Psmd11, Psmd9, Psme1, Psme3, Psme3ip1, Psmg3, Psph, Pstk, Pstpip2, Ptbp1, Ptbp3, Ptch1, Ptchd1, Pten, Ptf1a, Ptger4, Ptges2, Ptges3,
Ptgfrn, Ptgr3, Pth1r, Ptk2b, Ptma, Ptms, Ptov1, Ptp4a1, Ptp4a2, Ptp4a3, Ptpdc1, Ptpn13, Ptpn14, Ptpn20, Ptpn21, Ptpn3, Ptpn4, Ptpn5, Ptpn6, Ptpra, Ptprd, Ptprf, Ptprg, Ptprm, Ptprs,
Pts, Pttg1ip, Pum2, Pura, Purg, Pus1, Pus3, Pusl1, Pwwp2b, Pwwp3a, Pwwp3b, Pxdc1, Pxk, Pxmp2, Pxn, Pygb, Pygl, Pygo1, Qars1, Qdpr, Qng1, Qpctl, Qrfprl, Qser1, Qtrt1,
Qtrt2, R3hdm4, Rab10, Rab11fip2, Rab11fip5, Rab12, Rab15, Rab17, Rab20, Rab23, Rab26, Rab31, Rab32, Rab33b, Rab34, Rab37, Rab3a, Rab3b, Rab3gap2, Rab40b, Rab40c, Rab5b, Rab5if, Rab6a, Rab6b,
Rab8a, Rabep2, Rabgap1, Rabggtb, Rabl2, Rabl6, Rac3, Rad18, Rad50, Rad51, Rad51ap1, Rad54b, Rad54l2, Rad9b, Radil, Radx, Raet1e, Rai1, Rai2, Ralbp1, Ralgapa2, Ralgds, Ralgps2, Ramp2, Ranbp1,
Ranbp17, Ranbp2, Ranbp9, Rap1gap, Rap1gds1, Rapgef2, Rapgef3, Rapgef4, Rara, Rarg, Rasa2, Rasa3, Rasa4, Rasal2, Rasd2, Rasef, Rasgef1b, Rasgef1c, Rasgrf1, Rasgrf2, Rasgrp2, Rasgrp3, Rasl10a, Rasl10b, Rasl11a,
Rasl11b, Rasl12, Rassf1, Rassf10, Rassf2, Rassf4, Rassf7, Rbak, Rbbp7, Rbck1, Rbfox3, Rbks, Rbl1, Rbm11, Rbm14, Rbm15, Rbm17, Rbm18, Rbm20, Rbm26, Rbm33, Rbm34, Rbm38, Rbm43, Rbm44,
Rbm46, Rbm47, Rbm6, Rbm7, Rbms1, Rbmxl2, Rbp4, Rbpj, Rbpjl, Rbpms, Rbpms2, Rc3h1, Rcan1, Rcan2, Rcbtb1, Rcbtb2, Rcc2, Rce1, Rcor1, Rcor3, Rcsd1, Rdh10, Rdh13, Rdh5, Reck,
Recql, Reep4, Reep6, Relb, Reln, Relt, Renbp, Repin1, Rere, Rerg, Rest, Retreg2, Rev1, Rexo2, Rexo4, Rfesd, Rfk, Rfng, Rfx2, Rfx3, Rfx4, Rfx5, Rfx6, Rfx7, Rfxap,
Rgl1, Rgma, Rgmb, Rgp1, Rgs10, Rgs11, Rgs16, Rgs2, Rgs20, Rgs22, Rgs3, Rgs6, Rgs7, Rgs9, Rhbdd2, Rhbdf2, Rhbdl1, Rheb, Rhebl1, Rhoa, Rhobtb1, Rhobtb2, Rhobtb3, Rhoq, Rhpn1,
Ribc2, Ric3, Ric8b, Rictor, Rida, Rilp, Rilpl1, Rims1, Rims4, Rin3, Ring1, Riok1, Riox2, Ripk4, Ripor2, Ripply2, Rmc1, Rmdn1, Rmi2, Rmnd1, Rmnd5a, Rnase4, Rnaseh2a, Rnaseh2c, Rnasek,
Rnd1, Rnf103, Rnf123, Rnf125, Rnf128, Rnf130, Rnf138, Rnf14, Rnf141, Rnf144a, Rnf145, Rnf146, Rnf157, Rnf166, Rnf167, Rnf17, Rnf170, Rnf182, Rnf19a, Rnf20, Rnf207, Rnf208, Rnf212, Rnf217, Rnf220,
Rnf227, Rnf26, Rnf32, Rnf38, Rnf39, Rnf4, Rnf40, Rnf44, Rnf6, Rnf8, Rngtt, Rnmt, Rnpep, Rnpepl1, Robo1, Robo2, Robo3, Rogdi, Ror2, Rora, Rpap1, Rpe, Rpf2, Rpia, Rpl10,
Rpl10a, Rpl13a, Rpl14, Rpl15, Rpl22l1, Rpl27, Rpl28, Rpl36a, Rpl37a, Rpl38, Rpl7, Rpl7a, Rpl7l1, Rplp2, Rpn2, Rprml, Rps11, Rps13, Rps19, Rps2, Rps20, Rps6ka4, Rps6ka5, Rps6kl1, Rps8,
Rragc, Rreb1, Rrm1, Rrn3, Rrp1, Rrp1b, Rrp7a, Rrp8, Rrp9, Rsad1, Rsph3b, Rsph9, Rspry1, Rsrc1, Rsu1, Rtca, Rtel1, Rtkn, Rtl5, Rtl8b, Rtl8c, Rtn4r, Rtn4rl2, Rtraf, Rubcn,
Rufy1, Rundc3a, Runx1t1, Runx2, Runx3, Rusc1, Rusc2, Ruvbl1, Rxra, Rxrb, Rxrg, Rxylt1, Rybp, S100pbp, S1pr1, Saal1, Sack1d, Sack1f, Sae1, Safb2, Sall3, Samd1, Samd10, Samd15, Samd4,
Samd8, Samhd1, Samtor, Sap25, Sapcd2, Sar1b, Sarm1, Sart3, Satb1, Satb2, Sav1, Saxo2, Saysd1, Sbf1, Sbf2, Scaf4, Scamp5, Scap, Scara3, Scarb1, Sccpdh, Scd1, Scg3, Scgn, Scin,
Scmh1, Scn1b, Scn3b, Scn5a, Scn8a, Sco2, Scp2, Scrn2, Sct, Scube1, Scube2, Scube3, Sdad1, Sdc1, Sdc3, Sde2, Sdf2, Sdf4, Sdha, Sdhaf2, Sdhd, Sdk1, Sdk2, Sec14l5, Sec22c,
Sec23ip, Sec24a, Sec24b, Sec24d, Sec61a1, Sec61a2, Sec63, Secisbp2, Sel1l, Sel1l3, Selenof, Selenoi, Selenow, Sema3a, Sema3c, Sema3f, Sema4c, Sema4d, Sema4g, Sema5b, Sema6a, Sema6d, Senp1, Senp6, Sephs1,
Sepsecs, Septin10, Septin11, Septin3, Septin8, Septin9, Serbp1, Serf1, Sergef, Serhl, Serinc1, Serinc2, Serinc5, Sertad2, Sertad4, Sertm1, Sesn1, Sestd1, Setbp1, Setd1a, Setd1b, Setd2, Setd6, Setd7, Setmar,
Sez6, Sez6l2, Sf3a2, Sfi1, Sfmbt1, Sfmbt2, Sfrp1, Sfrp2, Sfrp5, Sft2d2, Sgcb, Sgcd, Sgce, Sgf29, Sgip1, Sgk1, Sgk3, Sgms1, Sgms2, Sgpl1, Sgpp1, Sgpp2, Sgsm1, Sgsm3, Sh2b2,
Sh2b3, Sh2d5, Sh3bgrl2, Sh3bp1, Sh3bp2, Sh3bp5, Sh3gl2, Sh3gl3, Sh3kbp1, Sh3pxd2a, Sh3rf1, Sh3rf3, Shank1, Shank2, Shank3, Sharpin, Shc3, Shc4, Shcbp1l, She, Shfl, Shisa3, Shisa6, Shisa7, Shisa8,
Shisa9, Shisal2a, Shisal2b, Shmt1, Shox2, Shq1, Shroom1, Shroom3, Siah1a, Siah1b, Siah2, Sidt1, Sidt2, Sigirr, Sigmar1, Sik2, Sik3, Sil1, Sim1, Sim2, Sinhcaf, Sipa1l1, Sipa1l3, Siral2, Sirpa,
Sirt1, Sirt6, Six1, Six3, Six5, Six6, Ska3, Ski, Skil, Skor1, Skp1, Slain1, Slc10a3, Slc11a1, Slc11a2, Slc12a2, Slc12a4, Slc12a5, Slc12a6, Slc12a8, Slc12a9, Slc13a5, Slc16a11, Slc16a12, Slc16a13,
Slc16a6, Slc16a9, Slc18a3, Slc18b1, Slc19a2, Slc1a2, Slc1a3, Slc20a1, Slc20a2, Slc22a21, Slc22a23, Slc22a4, Slc22a7, Slc23a4, Slc24a4, Slc25a10, Slc25a11, Slc25a13, Slc25a22, Slc25a26, Slc25a27, Slc25a29, Slc25a31, Slc25a32, Slc25a33,
Slc25a35, Slc25a39, Slc25a4, Slc25a42, Slc25a46, Slc25a48, Slc25a51, Slc26a2, Slc26a4, Slc27a2, Slc27a3, Slc29a1, Slc2a1, Slc2a3, Slc30a1, Slc30a2, Slc30a3, Slc30a5, Slc30a7, Slc31a2, Slc32a1, Slc33a1, Slc35a1, Slc35a5, Slc35b3,
Slc35c1, Slc35d1, Slc35d2, Slc35d3, Slc35e1, Slc35e2, Slc35f3, Slc35f5, Slc35f6, Slc35h1, Slc36a1, Slc37a1, Slc37a4, Slc38a1, Slc38a8, Slc38a9, Slc39a10, Slc39a13, Slc39a6, Slc39a7, Slc39a8, Slc3a2, Slc41a1, Slc41a2, Slc43a1,
Slc43a2, Slc43a3, Slc44a1, Slc45a4, Slc47a1, Slc47a2, Slc49a4, Slc4a10, Slc4a11, Slc4a2, Slc4a3, Slc4a4, Slc4a7, Slc4a8, Slc50a1, Slc52a2, Slc60a1, Slc61a1, Slc66a1, Slc66a3, Slc6a16, Slc6a17, Slc6a2, Slc6a20a, Slc6a3,
Slc6a4, Slc6a7, Slc75a1, Slc7a1, Slc7a10, Slc7a11, Slc7a2, Slc7a6, Slc7a6os, Slc7a9, Slc8a3, Slc9a1, Slc9a2, Slc9d1, Slco2a1, Slco3a1, Slco5a1, Slit1, Slit2, Slit3, Slitrk3, Slitrk5, Slk, Slmap, Slpi,
Sltm, Slx1b, Smad2, Smad3, Smad5, Smad6, Smad7, Smagp, Smap1, Smarcc2, Smarcd2, Smarcd3, Smc1b, Smc2, Smchd1, Smg1, Smim10l1, Smim10l2a, Smim19, Smim29, Smn1, Smndc1, Smoc2, Smox, Smpd1,
Smpd2, Smpd5, Sms, Smtn, Smyd2, Smyd5, Snai1, Snai3, Snap47, Snap91, Snapin, Snca, Snn, Snph, Snrk, Snrnp25, Snrnp70, Snrpb, Snrpd2, Snrpd3, Snrpg, Snta1, Sntb1, Sntb2, Sntg1,
Snurf, Snx1, Snx10, Snx12, Snx13, Snx15, Snx17, Snx18, Snx19, Snx21, Snx24, Snx25, Snx29, Snx3, Snx32, Snx5, Snx7, Snx8, Snx9, Socs2, Socs3, Son, Sorbs2, Sorcs1, Sord,
Sorl1, Sos2, Sowahb, Sowahc, Sox11, Sox12, Sox14, Sox17, Sox18, Sox21, Sox30, Sox6, Sox8, Sox9, Sp1, Sp3, Sp6, Sp9, Spaca1, Spaca9, Spag1, Spag16, Spag4, Spag6, Spart,
Spata13, Spata17, Spata22, Spata32, Spata6, Spata6l, Spata7, Spats2, Spcs1, Spcs2, Spdef, Spdya, Spdye4b, Specc1l, Speg, Spesp1, Sphk1, Spin1, Spint2, Spmip7, Spns1, Spns2, Spock2, Spock3, Spon1,
Spop, Spout1, Sppl2b, Spred1, Sprn, Sprtn, Spry1, Spry2, Spry4, Spryd7, Spsb4, Sptb, Sptbn1, Sptbn2, Src, Srcin1, Srd5a3, Srebf1, Srgap1, Srgap2, Sri, Srp19, Srpk1, Srpra, Srrm1,
Srrm2, Srrm3, Srsf1, Srsf11, Srsf12, Srsf2, Srsf7, Srsf9, Ss18, Ss18l1, Ssbp1, Ssbp2, Ssbp3, Ssbp4, Ssc4d, Ssh2, Sspn, Ssr4, Sstr2, Ssx2ip, St18, St3gal4, St3gal5, St3gal6, St6gal1,
St6gal2, St6galnac2, St6galnac3, St7, St8sia1, St8sia3, St8sia4, St8sia5, St8sia6, Stag1, Stag2, Stag3, Stambpl1, Stard10, Stard13, Stard3nl, Stard7, Stat5b, Stau2, Stc1, Stc2, Steap2, Stimate, Stk10, Stk25,
Stk31, Stk32a, Stk32b, Stk32c, Stk33, Stk35, Stk38l, Stk40, Stmn1, Stox1, Stpg1, Stpg2, Stpg3, Strap, Strbp, Strn4, Stt3b, Stx11, Stx16, Stx17, Stx18, Stx2, Stx3, Stx4a, Stxbp2,
Stxbp5, Stxbp5l, Stxbp6, Styx, Sub1, Suds3, Sufu, Sugct, Sugp2, Sugt1, Sulf2, Sult4a1, Sumo2, Sun2, Suox, Supt20, Supt3, Supt4a, Supv3l1, Susd1, Susd4, Suv39h2, Suz12, Sv2b, Sv2c,
Svbp, Svil, Swsap1, Syce1, Syce2, Syce3, Sycp2, Sycp2l, Sycp3, Syde2, Syk, Sympk, Syndig1, Syne3, Syne4, Syngr2, Syngr3, Synj2, Synj2bp, Synm, Synpo, Sypl1, Sys1, Syt12, Syt14,
Syt16, Syt2, Syt5, Syt7, T, Tab2, Tacc1, Tada1, Tada2b, Taf12, Taf15, Taf1c, Taf4, Taf6l, Taf7l, Taf7l2, Tafa5, Tal1, Tanc1, Tanc2, Tango2, Taok2, Tap2, Tarbp2, Tardbp,
Tas1r1, Tasor, Tasor2, Tatdn2, Tax1bp1, Tax1bp3, Tbc1d1, Tbc1d10b, Tbc1d16, Tbc1d17, Tbc1d19, Tbc1d20, Tbc1d24, Tbc1d4, Tbc1d7, Tbc1d9, Tbcc, Tbcel, Tbl1xr1, Tbl2, Tbl3, Tbpl1, Tbrg1, Tbrg4, Tbx15,
Tbx18, Tbx2, Tbx20, Tbx21, Tbx3, Tbx4, Tc2n, Tcam1, Tcea1, Tcea2, Tcea3, Tceanc, Tceanc2, Tcf12, Tcf15, Tcf19, Tcf4, Tcf7, Tcf7l2, Tcfl5, Tcl1, Tcof1, Tcp11, Tcp11l1, Tcta,
Tcte2, Tdrd1, Tdrd12, Tdrd3, Tdrd5, Tdrd6, Tdrd7, Tdrd9, Tdrkh, Tdrp, Tead2, Tead3, Tec, Tedc1, Teddm2, Tef, Telo2, Tenm3, Tenm4, Tent4a, Tent4b, Tent5a, Tent5c, Tent5d, Terb1,
Terb2, Terf2, Tert, Tesk1, Tesmin, Tet1, Tet2, Tet3, Tex10, Tex101, Tex11, Tex12, Tex14, Tex15, Tex19.1, Tex22, Tex261, Tex264, Tex30, Tfam, Tfap2b, Tfap2c, Tfap4, Tfcp2, Tfdp1,
Tfdp2, Tfeb, Tfrc, Tgfa, Tgfb1, Tgfb1i1, Tgfbr1, Tgfbr2, Tgfbr3l, Tgfbrap1, Tgif1, Tgm2, Thap4, Thbs3, Thg1l, Thoc1, Thop1, Thpo, Thra, Thrap3, Thrb, Thsd4, Thtpa, Thumpd1, Thumpd2,
Thumpd3, Thyn1, Tial1, Tigar, Tigd5, Timm13, Timm50, Timm9, Timp4, Tirap, Tjp1, Tjp3, Tlcd3a, Tlcd4, Tle1, Tle2, Tle3, Tle4, Tle6, Tlk1, Tll2, Tln1, Tlx2, Tlx3, Tm2d1,
Tm2d2, Tm4sf5, Tm6sf1, Tm7sf3, Tm9sf1, Tm9sf5, Tma16, Tmbim1, Tmbim4, Tmc6, Tmcc2, Tmed3, Tmed4, Tmeff1, Tmem101, Tmem102, Tmem106c, Tmem107, Tmem108, Tmem109, Tmem11, Tmem117, Tmem120b, Tmem121, Tmem126a,
Tmem131l, Tmem132b, Tmem132c, Tmem132d, Tmem132e, Tmem135, Tmem143, Tmem147, Tmem151a, Tmem161a, Tmem163, Tmem165, Tmem167, Tmem169, Tmem170b, Tmem178b, Tmem179, Tmem179b, Tmem18, Tmem184a, Tmem191, Tmem198, Tmem198b, Tmem200b, Tmem201,
Tmem202, Tmem215, Tmem217, Tmem218, Tmem219, Tmem221, Tmem229b, Tmem230, Tmem231, Tmem237, Tmem240, Tmem242, Tmem25, Tmem255a, Tmem256, Tmem263, Tmem266, Tmem267, Tmem268, Tmem271rt, Tmem39b, Tmem42, Tmem43, Tmem44, Tmem47,
Tmem54, Tmem60, Tmem62, Tmem63b, Tmem70, Tmem74b, Tmem80, Tmem88, Tmem9, Tmem98, Tmie, Tmod1, Tmod2, Tmpo, Tmtc1, Tmtc2, Tmtc3, Tmtc4, Tmub1, Tmx1, Tnfaip2, Tnfaip3, Tnfaip6, Tnfrsf13c, Tnfrsf1a,
Tnfrsf25, Tnfrsf8, Tnfrsf9, Tnfsf12, Tnfsfm13, Tnip2, Tnk2, Tnni3, Tnpo2, Tnrc18, Tnrc6c, Tns1, Tns3, Tob1, Tob2, Toe1, Tom1, Tom1l1, Tomm6, Top1, Top6bl, Topbp1, Tox, Tox2, Tox3,
Tpbg, Tpd52, Tph1, Tpk1, Tpm1, Tpp2, Tpr, Tpra1, Tprg1l, Tprn, Tpst1, Tpst2, Tpt1, Tra2a, Trabd2b, Tradd, Traf3, Traf5, Traj11, Traj45, Traj46, Traj47, Traj58, Trak2, Tram1,
Trank1, Trappc10, Trappc11, Trappc13, Trappc14, Trappc2l, Trhde, Triap1, Trim17, Trim2, Trim23, Trim28, Trim35, Trim36, Trim37, Trim44, Trim46, Trim47, Trim52, Trim67, Trim7, Trim9, Triobp, Trip12, Trip4,
Trit1, Trmo, Trmt112, Trmt2a, Trmt44, Trmt6, Trmt9b, Trnp1, Trnt1, Troap, Trp53i11, Trp53i13, Trp53inp2, Trp53rka, Trp73, Trpm1, Trpm4, Trpm7, Trpv2, Trpv4, Tsacc, Tsc1, Tsc22d1, Tsc22d2, Tsen15,
Tsen2, Tsen34, Tsen54, Tshz1, Tshz3, Tsku, Tsn, Tsnax, Tspan12, Tspan15, Tspan17, Tspan18, Tspan2, Tspan32, Tspan4, Tspan5, Tspan9, Tspoap1, Tssc4, Tssk3, Tst, Ttc13, Ttc21b, Ttc3, Ttc34,
Ttc39a, Ttc39d, Ttc7, Ttc9, Ttf2, Tti2, Ttk, Ttll11, Ttll12, Ttll5, Ttll8, Ttpa, Ttpal, Ttyh1, Ttyh2, Ttyh3, Tuba3a, Tubgcp2, Tubgcp3, Tubgcp4, Tulp1, Tunar, Tusc1, Tusc2, Tut1,
Tut4, Tvp23b, Twist1, Txndc16, Txndc5, Txnip, Txnl4b, Txnrd1, Tymp, Tyro3, Tyw3, Tzmp1, Uap1l1, Uba1, Uba5, Uba52, Uba6, Ubap2, Ubash3b, Ubb, Ubc, Ube2a, Ube2d2a, Ube2e1, Ube2e2,
Ube2f, Ube2j1, Ube2j2, Ube2m, Ube2q1, Ube2q2, Ube2z, Ube3a, Ube3c, Ube4b, Ubfd1, Ubl3, Ubl4a, Ubl7, Ubn2, Ubp1, Ubqln1, Ubr4, Ubr5, Ubr7, Ubtd2, Ubxn11, Ubxn2a, Uchl1, Uchl5,
Uck1, Uck2, Ucn, Ufl1, Ufsp1, Ufsp2, Ugcg, Uggt1, Uggt2, Ugp2, Ugt8a, Uhmk1, Uhrf1, Uhrf2, Ulbp1, Ulk2, Ulk3, Umad1, Unc119, Unc119b, Unc13a, Unc5a, Unc5c, Unc5d, Unc79,
Ung, Unkl, Upb1, Upp1, Uqcc2, Uqcr10, Uqcrc1, Urb2, Urgcp, Usb1, Use1, Usf1, Usf2, Usf3, Ushbp1, Usp1, Usp10, Usp16, Usp2, Usp25, Usp3, Usp31, Usp33, Usp35, Usp36,
Usp37, Usp39, Usp40, Usp42, Usp43, Usp46, Usp47, Usp49, Usp53, Usp54, Usp6nl, Uspl1, Utp11, Utp14a, Utp14b, Utp23, Utp3, Utp4, Uts2r, Uvrag, Uxs1, Vac14, Vamp1, Vamp4, Vangl1,
Vangl2, Vars1, Vars2, Vash1, Vash2, Vav2, Vax1, Vax2, Vcf2, Vcpkmt, Vdac1, Vdr, Vegfa, Vegfb, Vegfc, Vezt, Vgf, Vgll2, Vgll3, Vgll4, Vhl, Vim, Vipr1, Virma, Vkorc1,
Vldlr, Vma12, Vmn1r4, Vps13a, Vps16, Vps18, Vps26a, Vps28, Vps29, Vps33a, Vps33b, Vps37a, Vps37c, Vps4b, Vps51, Vps53, Vps54, Vps8, Vps9d1, Vrtn, Vsig10, Vsir, Vsnl1, Vstm2a, Vstm2b,
Vstm2l, Vti1a, Vwa1, Vwc2, Wac, Was, Wasf1, Washc4, Wbp1, Wbp2nl, Wbp4, Wdfy1, Wdr1, Wdr12, Wdr26, Wdr27, Wdr3, Wdr38, Wdr4, Wdr41, Wdr43, Wdr75, Wdr76, Wdr81, Wdr82,
Wdr91, Wfdc3, Wfs1, Whrn, Wif1, Wipf1, Wipf2, Wipi1, Wiz, Wnk2, Wnk4, Wnt10b, Wnt11, Wnt2, Wnt2b, Wnt3a, Wnt4, Wnt5a, Wnt6, Wnt7a, Wnt7b, Wnt9a, Wrap73, Wrn, Wsb1,
Wscd1, Wscd2, Wtip, Wwc1, Wwp2, Xbp1, Xkr4, Xkr6, Xpnpep1, Xpo6, Xrcc2, Xrcc3, Xrcc4, Xrcc6, Xrn2, Xrra1, Xtbd1, Xylt1, Yae1d1, Yap1, Yars1, Yars2, Ybx2, Ydjc, Yipf6,
Yjefn3, Ykt6, Ylpm1, Ypel1, Ypel5, Yrdc, Ythdc1, Ythdc2, Ythdf1, Ythdf2, Ywhae, Ywhah, Ywhaq, Zap70, Zar1, Zbed4, Zbtb1, Zbtb10, Zbtb16, Zbtb18, Zbtb25, Zbtb26, Zbtb32, Zbtb33, Zbtb35,
Zbtb4, Zbtb40, Zbtb41, Zbtb42, Zbtb43, Zbtb44, Zbtb46, Zbtb47, Zbtb49, Zbtb6, Zbtb7a, Zbtb7b, Zbtb7c, Zbtb8a, Zc3h12a, Zc3h12c, Zc3h15, Zc3h18, Zc3h3, Zc3h6, Zc3h7a, Zc3hav1l, Zcchc13, Zcchc14, Zcchc2,
Zcchc7, Zcrb1, Zcwpw1, Zdhhc14, Zdhhc19, Zdhhc2, Zdhhc21, Zdhhc23, Zdhhc24, Zdhhc5, Zdhhc6, Zdhhc8, Zeb1, Zfand1, Zfand5, Zfat, Zfhx4, Zfp1005, Zfp105, Zfp11, Zfp110, Zfp12, Zfp142, Zfp184, Zfp229,
Zfp236, Zfp248, Zfp251, Zfp26, Zfp263, Zfp276, Zfp280d, Zfp286, Zfp287, Zfp292, Zfp319, Zfp322a, Zfp326, Zfp335, Zfp36, Zfp362, Zfp367, Zfp36l1, Zfp37, Zfp385b, Zfp39, Zfp395, Zfp407, Zfp422, Zfp423,
Zfp438, Zfp451, Zfp454, Zfp462, Zfp467, Zfp503, Zfp513, Zfp516, Zfp518a, Zfp523, Zfp532, Zfp536, Zfp553, Zfp560, Zfp57, Zfp574, Zfp580, Zfp583, Zfp61, Zfp612, Zfp623, Zfp629, Zfp637, Zfp64, Zfp641,
Zfp646, Zfp655, Zfp664, Zfp668, Zfp68, Zfp688, Zfp692, Zfp707, Zfp708, Zfp710, Zfp740, Zfp768, Zfp771, Zfp777, Zfp786, Zfp788, Zfp800, Zfp820, Zfp825, Zfp866, Zfp871, Zfp872, Zfp90, Zfp94, Zfp943,
Zfp948, Zfp956, Zfp961, Zfp963, Zfp974, Zfp975, Zfpm1, Zfpm2, Zfyve16, Zfyve21, Zfyve27, Zfyve28, Zfyve9, Zgpat, Zgrf1, Zhx1, Zhx2, Zic1, Zic4, Zkscan16, Zkscan17, Zkscan2, Zkscan8, Zmat1, Zmat3,
Zmat5, Zmiz1, Zmiz2, Zmym5, Zmynd11, Zmynd15, Zmynd19, Zng1, Znhit1, Znrf1, Znrf2, Zpbp, Zpbp2, Zpr1, Zranb2, Zranb3, Zscan21, Zscan22, Zscan29, Zswim5, Zswim6, Zzef1
